Organism: Homo sapiens
Source: miEAA, miRTarBase mature

microRNAs (28):
- hsa-miR-4257
- hsa-miR-6511a-5p
- hsa-miR-3202
- hsa-miR-6807-5p
- hsa-miR-4533
- hsa-miR-5690
- hsa-miR-92a-3p
- hsa-miR-1910-3p
- hsa-miR-5694
- hsa-miR-2467-3p
- hsa-miR-6086
- hsa-miR-619-3p
- hsa-miR-6499-3p
- hsa-miR-510-5p
- hsa-miR-605-3p
- hsa-miR-4252
- hsa-miR-490-3p
- hsa-miR-377-5p
- hsa-miR-455-3p
- hsa-miR-4478
- hsa-miR-512-5p
- hsa-miR-3714
- hsa-miR-7160-5p
- hsa-miR-3929
- hsa-miR-6516-5p
- hsa-miR-106b-5p
- hsa-miR-7977
- hsa-miR-101-3p

microRNA set: CBFA2T2
